microRNA set: Apba2
Species: Mus musculus
Database: miEAA, miRTarBase mature

microRNAs (2):
- mmu-miR-129-5p
- mmu-miR-181a-5p
